MP:0001526 abnormal placing response
Mus musculus, Enrichr library MGI Mammalian Phenotype 2017

Set type: genes associated with a phenotype

Genes (12):
Bbs2, Bbs4, Chd7, Cpe, Epha4, Hexa, Lmx1a, Noxo1, Otog, Rnd3, Slc26a4, Sox2
